Organism: Homo sapiens
Source: Enrichr library Orphanet Augmented 2021
Set type: genes associated with a disease
Resource: http://www.orphadata.org/

Genes (101):
ABL1, ACLY, ADISSP, AMH, AURKB, BCL2L12, C8orf58, CARM1, CBX2, CDC20, CDCA5, CDH24, CDK4, CHST14, COLGALT1, CUEDC1, DBN1, DVL2, EIF4EBP1, ERCC2, FAM171A2, FBN2, FBXL19, FGD1, FIBCD1,
FJX1, FLNA, FOXD1, FSCN1, FSTL3, FZD2, FZD7, G6PD, GALNT2, GGN, GLIS2, GPSM1, GRIN2D, H2AX, HMGA1, HOMER3, IER5L, INPPL1, KIF7, KIFC1, KLHL17, LLGL1, LMNB2, LOXL2, LRFN4,
MAPK7, MARVELD1, MEX3D, MRC2, NACC1, NAT14, NRM, NT5DC2, P3H4, PDLIM7, PIMREG, PKMYT1, PLCB3, PLK1, PLOD1, POC1A, POLD1, PPP1R14B, PSRC1, RECQL4, SAC3D1, SCARF2, SERPINH1, SH3GL1, SIX5,
SLC1A5, SLC39A1, SLC4A2, SLC52A2, SOX12, SPINDOC, SYDE1, TCF3, TEAD2, TEDC2, TK1, TNFRSF12A, TRAF7, TRIM28, TRIP6, TSPAN4, TTYH3, TUBB, TUBB6, UBE2S, UBTD1, VAT1, XXYLT1, YKT6, ZBTB12,
ZNF579

Gene set: Autosomal dominant omodysplasia ORPHA:93328
